Organism: Homo sapiens
Source: miEAA, NPInter mature

microRNAs (2):
hsa-miR-129-2-3p, hsa-miR-129-5p

microRNA set: RP11-1100L3.7
